Organism: Homo sapiens
Source: miEAA, GO Annotations indirect mature

microRNAs (127):
- hsa-miR-503-5p
- hsa-miR-195-5p
- hsa-miR-6875-5p
- hsa-miR-660-3p
- hsa-miR-4735-5p
- hsa-miR-410-3p
- hsa-miR-1-5p
- hsa-miR-140-5p
- hsa-miR-520h
- hsa-miR-373-3p
- hsa-miR-423-3p
- hsa-miR-17-5p
- hsa-miR-362-3p
- hsa-miR-6871-3p
- hsa-miR-363-5p
- hsa-miR-302d-3p
- hsa-miR-646
- hsa-miR-3924
- hsa-miR-424-5p
- hsa-miR-8485
- hsa-miR-125a-3p
- hsa-miR-106b-5p
- hsa-miR-6838-5p
- hsa-miR-4483
- hsa-miR-372-3p
- hsa-miR-378a-3p
- hsa-miR-6745
- hsa-miR-126-3p
- hsa-miR-1-3p
- hsa-miR-185-5p
- hsa-miR-1252-3p
- hsa-miR-361-5p
- hsa-miR-383-5p
- hsa-miR-299-3p
- hsa-miR-20b-5p
- hsa-miR-4524a-5p
- hsa-miR-205-3p
- hsa-miR-3662
- hsa-miR-1277-5p
- hsa-miR-598-5p
- hsa-miR-29c-3p
- hsa-miR-4497
- hsa-miR-125a-5p
- hsa-miR-26b-5p
- hsa-miR-106a-5p
- hsa-miR-3941
- hsa-miR-4263
- hsa-miR-451b
- hsa-miR-199a-5p
- hsa-miR-150-5p
- hsa-miR-504-5p
- hsa-miR-200b-3p
- hsa-miR-567
- hsa-miR-141-5p
- hsa-miR-5692a
- hsa-miR-203a-3p
- hsa-miR-126-5p
- hsa-miR-568
- hsa-miR-4719
- hsa-miR-34b-3p
- hsa-miR-205-5p
- hsa-miR-5688
- hsa-miR-199a-3p
- hsa-miR-369-3p
- hsa-miR-7-2-3p
- hsa-miR-5682
- hsa-miR-3163
- hsa-miR-296-5p
- hsa-miR-101-3p
- hsa-miR-145-5p
- hsa-miR-20a-5p
- hsa-miR-7-1-3p
- hsa-miR-21-5p
- hsa-miR-16-1-3p
- hsa-miR-520g-3p
- hsa-miR-29a-3p
- hsa-miR-3126-5p
- hsa-miR-3646
- hsa-miR-4524b-5p
- hsa-miR-93-5p
- hsa-miR-181a-5p
- hsa-miR-495-3p
- hsa-miR-34a-5p
- hsa-miR-147a
- hsa-miR-6766-5p
- hsa-miR-335-5p
- hsa-miR-6793-5p
- hsa-miR-6870-3p
- hsa-miR-297
- hsa-miR-9-5p
- hsa-miR-101-5p
- hsa-miR-576-5p
- hsa-miR-5694
- hsa-miR-186-5p
- hsa-miR-4789-5p
- hsa-miR-329-3p
- hsa-miR-374a-5p
- hsa-miR-206
- hsa-miR-5193
- hsa-miR-107
- hsa-miR-134-5p
- hsa-miR-6756-5p
- hsa-miR-429
- hsa-miR-15a-5p
- hsa-miR-497-5p
- hsa-miR-5692b
- hsa-miR-374b-3p
- hsa-miR-200c-3p
- hsa-miR-670-5p
- hsa-miR-330-3p
- hsa-miR-5692c
- hsa-miR-29b-3p
- hsa-miR-133a-3p
- hsa-miR-6748-5p
- hsa-miR-374b-5p
- hsa-miR-6769a-5p
- hsa-miR-320a-3p
- hsa-miR-6873-5p
- hsa-miR-16-5p
- hsa-miR-942-3p
- hsa-miR-718
- hsa-miR-15b-5p
- hsa-miR-1293
- hsa-miR-603
- hsa-miR-6759-5p
- hsa-miR-95-5p
- hsa-miR-6769b-5p

microRNA set: negative regulation of blood-brain barrier permeability (GO:1905604)
